Organism: Homo sapiens
Source: ChEA3 tissue library, fibroblast
Content: genes co-expressed with the factor in samples of this tissue

Co-expressed genes (300):
RP11-417N10.5, VAT1, TMEM203, BAIAP2, TSPO, ATP5F1D, TSSC4, RP11-155G14.1, UNC45A, HIBADH, STK40, DMAP1, SMPD4, RTL8C, CDK2AP2, C1orf122, MPG, FPGS, SIRPAP1, CCDC85B, SLC39A13, RABAC1, CLTB, STX10, RNH1,
PQBP1, AURKAIP1, PABPC1P9, JOSD2, SCAND1, LIN7B, SHARPIN, RPL36AP55, ATG101, TMEM115, MCRIP1, PDLIM7, IKBKG, SNAPIN, GPAA1, CTC-550B14.1, MAF1, CAVIN3, POLR3H, BAD, SHISA5, DUSP14, YIF1A, GFUS, RP11-601I15.1,
PFN1, MYDGF, TGFB1I1, LRRC41, GMCL2, NR1H2, TSPAN4, SHISA4, MZT2B, TWF2, UBTD1, RP11-72H11.1, POP7, KEAP1, MRGPRF, STUB1, GUK1, SLC75A1, CLTA, TMX4, NICOL1, RPL19P13, PLIN3, TAX1BP3, HSPB1,
FASTK, CORO1B, TBCB, FBXW5, CAPN1, TBC1D10A, COPE, RRAS, TNFRSF12A, TPRA1, ATP5PDP3, NPDC1, AKR7A2, MXRA8, FAM174C, DPP7, TMED3, PGLS, RP11-402L1.12, MAP1LC3A, SSNA1, RHOC, RAB34, EFEMP2, SWI5,
HOMER3, ARL6IP4, OVCA2, LMNA, TP53I13, SERTAD3, AGPAT2, PXMP2, RP11-270L13.1, HSF1, TSR3, ARPC1B, PCOLCE, COMT, CHMP6, SIRT6, TMUB1, RP11-366M4.17, SDF4, B4GALT7, CHMP1A, RPS24P13, PRDX5, CCDC106, DYRK1B,
EGLN2, GALNS, LMAN2, ZNF524, MPC1L, TMEM256-PLSCR3, WDR18, WDR25, AC007325.3, AC023491.1, TOM1, DAP, HGS, ASL, RP11-24C14.1, UBE2Q2P8, SLC25A1, RP11-313I2.6, MRPL57P3, RP11-76E16.2, SYDE1, MRPS34, ARMC5, RP11-95I19.1, TMBIM1,
RPS6KB2, RP11-104C4.6, MGAT1, NDUFB7, RPL19P11, RP11-269C4.1, EVA1B, ISOC2, PDLIM2, MAP2K3, RP11-139E19.2, EHD1, DOHH, NHERF2, MED16, GIPC1, NAPA, ZBTB45, PEPD, FAAP100, CST3, CYBA, SLC35B2, TMEM184B, MRPL23,
PLEKHF1, MTCO3P8, ARF5, NAGLU, COPZ2, SNX17, NDUFS8, SLC39A3, CALHM2, MTCO2P17, PLOD3, DBNL, CCDC124, CRAT, PSKH1, NAPRT, PPP4C, RPL21P40, CPTP, FBXL15, NT5C, NUDT18, NDUFAF8, ST6GALNAC4, AC073476.1,
SERINC2, SLC52A2, MIF, RPS19BP1, GPX1, DDAH2, UBXN6, EHD2, ACADS, AVPI1, TNFRSF1A, PLPPR2, PRSS23, SPATA2L, GRN, CIAO2B, HNRNPA1P13, ANTKMT, VASN, SSBP4, SNAPC2, EMP3, PIN1, AC019129.1, SLC35C1,
ARL2, MRPL41, MTCO1P17, GPS1, UBALD1, HAGHL, CYP2F1, RP13-258O15.1, PDLIM4, FBRS, RASSF7, RRAGA, LOXL1, RHBDF1, SEPHS2, TICAM1, SCYL1, S100A6, BCAR1, AP2S1, CSRP1, TNIP2, AC138623.1, YIF1B, CTU2,
NME2, PPIB, PCYT2, SPNS1, SELENOM, NDEL1, TRADD, IMPDH1, TMEM250, LMF2, NUBP2, C11orf24, NDUFB10, SDF2L1, IDUA, CHLSN, RBM42, AC073264.10, NME4, SURF4, BBLN, DGKQ, ZNF865, NFKBIL1, FNDC10,
MRPL20P1, INF2, S100A16, CD276, TMED1, FAM3A, RIC8A, MAN1B1, DEF8, MVP, DGCR6L, CDIPT, TBC1D17, BRF1, MRPL28, UBE2J2, BCL7C, TMSB10, SPATA20, RPUSD1, RIN1, CYC1, RUSC2, VPS28, MAP2K2

Transcription factor: ZNF668 (zinc finger protein 668)
